Organism: Canis lupus familiaris
Source: Gene Ontology annotations
Aspect: molecular function
Evidence codes: IBA biological aspect of ancestor; IEA electronic annotation

Genes annotated directly (6):
- COX18 (cytochrome c oxidase assembly factor COX18): enables, IEA; IBA
- EMC3: contributes to, IBA; IEA
- EMC4: contributes to, IEA
- EMC6: contributes to, IBA; IEA
- OXA1L: enables, IEA; IBA
- TIMM22: enables, IEA

Genes annotated directly: contributes to, IBA (5):
- EMC2
- EMC8
- EMC9
- LOC481017
- MMGT1

GO term: membrane insertase activity
Binds transmembrane domain-containing proteins and mediates their integration into a membrane.
Identifier: GO:0032977
Parent terms: is a protein carrier activity
